Organism: Homo sapiens
Source: Harmonizome dataset GO Biological Process Annotations 2015
Set type: biological process

Genes (7):
VEGFA SGCB ADM HEY2 HES1 NOTCH1 RAMP2

Set: vascular smooth muscle cell development
The process aimed at the progression of a vascular smooth muscle cell over time, from initial commitment of the cell to a specific fate, to the fully functional differentiated cell. A vascular smooth muscle cell is a non-striated, elongated, spindle-shaped cell found lining the blood vessels. (Gene Ontology, GO_0097084)
Link: http://amigo.geneontology.org/amigo/term/GO:0097084
